Organism: Homo sapiens
Source: ChEA3 tissue library, lymphatic
Content: genes co-expressed with the factor in samples of this tissue

Co-expressed genes (300):
PHLDA2, IGFN1, UCN2, CPA4, AOX1, DLX1, ELOVL3, RP1-186E20.1, CHPF, NEFH, IL36R, AC009237.17, AC009238.7, BMP1, PLOD2, NLRP10, TNFRSF12A, FN1, ALX1, ZNF560, TRNP1, VGF, GPC1, GPR39, CGB8,
SLC45A2, TWIST1, SLC20A1, PCDHGA12, RGMB, KRTAP2-3, WNT5A, IRX5, MT2A, PKD1, TUBB3, FOXD1, NKX2-6, FBN2, ANKRD36P1, BTG4, GCK, CLEC11A, LGALS3BP, FOXL1, OMP, TEX15, ARSI, AC004870.5, ECM1,
ZNF703, TAF7L, PCDHGC5, TIMP1, NIBAN2, CDKN2A, FOXL2, RP5-1121H13.1, OR4E1, NPTX2, RP11-529A4.4, DLX2, SHC1, COL25A1, PFN2, HOXC8, CGB7, SERPINE1, SATB2, ITGA5, MTCL3, RIN1, SNAP25, AC234582.2, RP11-22C8.1,
RP11-501C14.7, BSG, TMEM59L, AC009133.22, CTD-3162L10.5, RPL7P55, CBARP, KRTAP1-5, GPRIN1, SRPX2, LAMA1, ARL9, CH17-472G23.1, F3, SPX, TMEM179, KIAA1755, FBLL1, GLB1L, TUSC3, TFAP2A, SIGMAR1, CTB-60B18.22, RTN4RL1, COL7A1,
GPR62, NR2F6, RP11-359E7.3, EVA1B, CTSB, FGF5, SYDE1, C1orf122, PCOLCE, RP11-478C6.5, IGFBP2, KRT34, FZD2, COL1A1, COLGALT1, HSPA8P6, CTD-2278I10.6, HOXC5, LOXL2, COL5A2, EXTL2, RPSAP27, SLC6A15, MESP2, MEIS3P1,
ITGB5, NCLN, RP11-80H5.5, MAST2, FKBP10, SLC10A4, HMGA2, NRCAM, RP11-67P15.1, MAGED1, MRC2, IER5L, PPP1R12BP1, PLIN3, CYTL1, GBX1, CTB-60B18.10, MTND6P3, MINPP1, IRX3, WNT5B, SPATS2L, SLC18A3, ANGPTL4, TENT5D,
CDKN2B, SEZ6L2, RP11-66N11.6, FKBP14, ATAD3A, RP11-270L13.1, SCARF2, CCN2, DCBLD2, PLD3, ITGA3, C9orf50, CAPN2, EIF5A, IFNE, MEIS3P2, UBTD1, NXF3, STX1A, EVC, CLMP, POPDC3, CREB3L1, FERD3L, KRT8P14,
BIN1, NRSN2, MYO19, CHPF2, THY1, NETO2, BRME1, TMEM201, PCDHGC3, NLGN2, NACC1, RP3-403A15.5, XXBAC-BPG32J3.22, SMIM45, SLC16A8, QPCT, AGPAT1, RTN4, RP11-566K11.2, YAP1P1, VARS1, COL1A2, GPSM1, HRH1, LINC02693,
RP11-1085N6.1, CCNO, A4GNT, EVA1A, CEP170B, TLCD1, NAT2, STRA6, FAM53A, RP11-803A13.1, IGF2BP1, CERCAM, GLIS1, VTA1P1, TBL2, IRAK1, ZNF512B, NBPF4, GPX8, GBA1, SLC9A1, AC009299.5, CNP, SOX12, IL17RC,
PPIAP1, IKBIP, EN2, EIF3C, SDF4, TEAD1, ZNF579, NCKAP5L, LRRC73, INHA, ARF4, ICAM5, TUBB8P10, RHBDF1, FAM234A, C1orf53, AC005307.3, NOL6, EIF4G1, SREBF1, SPRY4, GALNT5, MARVELD1, ACTN1, ZNF768,
SERPINH1, SLC38A10, PIK3R2, LMNA, GSTT2B, CUL7, VAX2, AADACL2, VSIG8, P4HB, WLS, KRT8P47, ZNRF2P1, AGRN, CKAP4, KLF17, PLEKHA4, CDC42EP1, KIF7, CAD, OR7E102P, CGB1, IPO4, APCDD1L, AC006483.5,
PHC2, GGTLC4P, PYGL, PLOD1, GBX2, RP11-529A4.7, NHLRC1, RP13-395E19.2, PGP, SCAF1, SLC52A2, LAMB1, KIRREL1, TMEM198, PTGES, ERLIN1, CDC42BPB, LTBR, HS3ST3A1, TUBB2A, MATN3, SRM, ENTREP3, RRBP1, UCHL1

Transcription factor: FOXE3 (forkhead box E3)
